Organism: Mus musculus
Source: Mouse Genome Informatics, Mammalian Phenotype annotations of single-gene genotypes

Genes whose perturbation gives this phenotype (2):
- Men1 (multiple endocrine neoplasia 1): Men1<tm1.1Gfk>/Men1<+> PMID:17044021; Men1<tm1Rvt>/Men1<+> PMID:19620250
- Casr (calcium-sensing receptor): Casr<tm1Ces>/Casr<tm1Ces> PMID:7493018

Phenotype: parathyroid gland hyperplasia
increase in the number of normal cells in normal arrangement in the parathyroid gland, typically resulting in increased size
Identifier: MP:0003493
Synonyms: hyperplastic parathyroid gland
Parent terms: is a enlarged parathyroid gland
